# adult-onset still's disease

Organism: Homo sapiens
Source: Harmonizome dataset DISEASES Text-mining Gene-Disease Association Evidence Scores
Set type: disease
Association: gene-disease associations from automated text-mining of biomedical literature
Measurement: association by text-mining

An arthritis that is a rare from of inflammatory arthritis characterized by fevers, rash, and joint pain. (Human Disease Ontology, DOID_14256)

Genes (35):
- FTH1 (ferritin heavy chain 1)
- FTL (ferritin light chain)
- IL1RN (interleukin 1 receptor antagonist)
- IL18 (interleukin 18)
- TNFRSF1B (TNF receptor superfamily member 1B)
- CRP (C-reactive protein)
- IL6R (interleukin 6 receptor)
- IL18BP (interleukin 18 binding protein)
- MAP4K3 (mitogen-activated protein kinase kinase kinase kinase 3)
- MAP4K2 (mitogen-activated protein kinase kinase kinase kinase 2)
- IL6 (interleukin 6)
- NLRP2 (NLR family pyrin domain containing 2)
- TNF (tumor necrosis factor)
- MIF (macrophage migration inhibitory factor)
- MEFV (MEFV innate immunity regulator, pyrin)
- GOT1 (glutamic-oxaloacetic transaminase 1)
- FCGR2A (Fc gamma receptor IIa)
- GOT2 (glutamic-oxaloacetic transaminase 2)
- LCA10
- ADAMTS13 (ADAM metallopeptidase with thrombospondin type 1 motif 13)
- LYZ (lysozyme)
- IRAK4 (interleukin 1 receptor associated kinase 4)
- IL1B (interleukin 1 beta)
- LRPAP1 (LDL receptor related protein associated protein 1)
- MVK (mevalonate kinase)
- IL2RA (interleukin 2 receptor subunit alpha)
- GAS6 (growth arrest specific 6)
- NOD2 (nucleotide binding oligomerization domain containing 2)
- HSPB7 (heat shock protein family B (small) member 7)
- CA3 (carbonic anhydrase 3)
- WAPL (WAPL cohesin release factor)
- CX3CL1 (C-X3-C motif chemokine ligand 1)
- FST (follistatin)
- TRAF6 (TNF receptor associated factor 6)
- TP63 (tumor protein p63)
